Disease: cerebellar hypoplasia
Species: Homo sapiens
Database: Rat Genome Database disease ontology annotations
Description: A cerebellar disease that is characterized by a cerebellum that is smaller than usual or not completely developed.
Identifier: DOID:0070338
Synonyms: congenital cerebellar hypoplasia
Parent terms: is a cerebellar disease; is a Nervous System Malformations; is a Developmental Disabilities
Child terms with annotated genes: cerebellar hyplasia/atrophy, epilepsy, and global developmental delay (1); lissencephaly 7 with cerebellar hypoplasia (1); Progressive Microcephaly with Seizures and Cerebral and Cerebellar Atrophy (1); NEURODEVELOPMENTAL DISORDER WITH SPASTICITY, CATARACTS, AND CEREBELLAR HYPOPLASIA (1); NEURODEVELOPMENTAL DISORDER WITH DYSMORPHIC FACIES AND CEREBELLAR HYPOPLASIA (1); POLYMICROGYRIA, PERISYLVIAN, WITH CEREBELLAR HYPOPLASIA AND ARTHROGRYPOSIS (1); NEURODEVELOPMENTAL DISORDER WITH CEREBELLAR HYPOPLASIA AND SPASTICITY (1)
Evidence codes: IAGP association of genotype and phenotype

Genes annotated directly (59):
- ACVR1 (activin A receptor type 1): IAGP from ClinVar PMID:19085907
- AGRN (agrin): IAGP from ClinVar PMID:25741868
- AHDC1 (AT-hook DNA binding motif containing 1): IAGP from ClinVar PMID:31474318
- ARID1A (AT-rich interaction domain 1A): IAGP from ClinVar PMID:25741868
- ARID1B (AT-rich interaction domain 1B): IAGP from ClinVar PMID:23815551; IAGP from ClinVar PMID:25741868
- ASXL3 (ASXL transcriptional regulator 3): IAGP from ClinVar PMID:25741868
- AUTS2 (activator of transcription and developmental regulator AUTS2): IAGP from ClinVar PMID:25205402
- BCL11A (BCL11 transcription factor A): IAGP from ClinVar PMID:31474318
- BRF1 (BRF1 general transcription factor IIIB subunit): IAGP from ClinVar; IAGP from ClinVar PMID:25561519
- CACNA1A (calcium voltage-gated channel subunit alpha1 A): IAGP from ClinVar PMID:25741868
- CASK (calcium/calmodulin dependent serine protein kinase): IAGP from ClinVar PMID:18414213; IAGP from ClinVar PMID:31474318; IAGP from ClinVar PMID:32581362
- CC2D2A (coiled-coil and C2 domain containing 2A): IAGP from ClinVar PMID:19777577
- CHD7 (chromodomain helicase DNA binding protein 7): IAGP from ClinVar PMID:17684005
- CLCN3 (Cl-/H+ antiporter 3): IAGP from ClinVar PMID:25741868
- COASY (Coenzyme A synthase): IAGP from ClinVar; IAGP from ClinVar PMID:17576681
- DDX3X (DEAD-box helicase 3 X-linked): IAGP from ClinVar PMID:31474318
- DYNC1H1 (dynein cytoplasmic 1 heavy chain 1): IAGP from ClinVar PMID:25741868
- EBF3 (EBF transcription factor 3): IAGP from ClinVar PMID:25741868
- ERCC2 (ERCC excision repair 2, TFIIH core complex helicase subunit): IAGP from ClinVar PMID:25741868
- EXOSC3 (exosome component 3): IAGP from ClinVar PMID:22544365
- FGFR1 (fibroblast growth factor receptor 1): IAGP from ClinVar PMID:31474318
- FLVCR1 (FLVCR choline and heme transporter 1): IAGP from ClinVar PMID:25741868
- FOXP1 (forkhead box P1): IAGP from ClinVar PMID:25741868; IAGP from ClinVar PMID:31474318
- FZD3 (frizzled class receptor 3): IAGP from ClinVar PMID:31474318
- GYS2 (glycogen synthase 2): IAGP from ClinVar PMID:28492532
- KCTD3 (potassium channel tetramerization domain containing 3): IAGP from ClinVar PMID:25741868
- KIAA0586 (KIAA0586): IAGP from ClinVar PMID:25741868
- KIF1A (kinesin family member 1A): IAGP from ClinVar PMID:25265257
- KYNU (kynureninase): IAGP from ClinVar PMID:25741868
- L1CAM (L1 cell adhesion molecule): IAGP from ClinVar PMID:10797421
- NAV2 (neuron navigator 2): IAGP from ClinVar PMID:25741868
- NUBPL (NUBP iron-sulfur cluster assembly factor, mitochondrial): IAGP from ClinVar PMID:20818383
- OCRL (OCRL inositol polyphosphate-5-phosphatase): IAGP from ClinVar PMID:25741868
- OPHN1 (oligophrenin 1): IAGP from ClinVar PMID:25741868; IAGP from ClinVar PMID:31474318
- OXR1 (oxidation resistance 1): IAGP from ClinVar; IAGP from ClinVar PMID:25741868
- PCLO (piccolo presynaptic cytomatrix protein): IAGP from ClinVar PMID:25741868
- PDHA1 (pyruvate dehydrogenase E1 subunit alpha 1): IAGP from ClinVar PMID:21914562
- PLA2G6 (phospholipase A2 group VI): IAGP from ClinVar PMID:16783378; IAGP from ClinVar PMID:32581362
- PMM2 (phosphomannomutase 2): IAGP from ClinVar PMID:10386614; IAGP from ClinVar PMID:10571956; IAGP from ClinVar PMID:32581362
- PNPT1 (polyribonucleotide nucleotidyltransferase 1): IAGP from ClinVar PMID:17576681
- POLR3B (RNA polymerase III subunit B): IAGP from ClinVar PMID:16199547; IAGP from ClinVar PMID:22036172; IAGP from ClinVar PMID:23355746; 2 more
- PPP2R1A (protein phosphatase 2 scaffold subunit Aalpha): IAGP from ClinVar PMID:25741868
- RNU12 (RNA, U12 small nuclear): IAGP from ClinVar PMID:25741868
- RYR1 (ryanodine receptor 1): IAGP from ClinVar PMID:11575529
- SART3 (spliceosome associated factor 3, U4/U6 recycling protein): IAGP from ClinVar PMID:37296101
- SEMA6B (semaphorin 6B): IAGP from ClinVar PMID:31474318
- SETD2 (SET domain containing 2, histone lysine methyltransferase): IAGP from ClinVar PMID:25741868
- SETD5 (SET domain containing 5): IAGP from ClinVar PMID:28492532
- SPTAN1 (spectrin alpha, non-erythrocytic 1): IAGP from ClinVar PMID:25741868
- SPTBN2 (spectrin beta, non-erythrocytic 2): IAGP from ClinVar PMID:25741868
- STXBP1 (syntaxin binding protein 1): IAGP from ClinVar PMID:25533962
- SYNE1 (spectrin repeat containing nuclear envelope protein 1): IAGP from ClinVar PMID:25741868
- TMLHE (trimethyllysine hydroxylase, epsilon): IAGP from ClinVar PMID:31474318
- TSEN54 (tRNA splicing endonuclease subunit 54): IAGP from ClinVar PMID:15109492
- TUBA1A (tubulin alpha 1a): IAGP from ClinVar PMID:25741868
- TUBB2B (tubulin beta 2B class IIb): IAGP from ClinVar PMID:25741868
- VLDLR (very low density lipoprotein receptor): IAGP from ClinVar PMID:25741868
- VPS4A (vacuolar protein sorting 4 homolog A): IAGP from ClinVar PMID:25741868
- WDR37 (WD repeat domain 37): IAGP from ClinVar PMID:25741868

Genes annotated directly: IAGP from ClinVar (15):
HSD17B4, PRAF2, ITPR1, KIF21A, GFAP, ZIC1, KPNA4, TRIO, ANO3, SLC30A9, ZNF292, HUWE1, PRPS1, MSTO1, ASXL1

Further genes annotated to more specific terms (6):
CDK5, QARS1, EXOC2, MED27, INTS8, PI4KA
